Gene set: Ectromelia virus ERPV interferon gamma receptor
Species: Homo sapiens
Database: Enrichr library Virus-Host PPI P-HIPSTer 2020
Set type: human proteins that interact, or are predicted to interact, with a virus or viral protein
Resource: http://phipster.org/

Genes (65):
ALPK3, ARHGEF4, ARRB2, B2M, BRCA1, CD200R1, CD8A, CEACAM1, CEACAM3, CNTN4, CNTN5, CNTN6, CRLF2, DIAPH1, DSCAM, DSCAML1, EGFR, EPHA6, ESR1, EZR, F3, FASLG, FCRLA, FLNC, FN1,
GRB2, IFNG, IGF1R, IL6ST, ITGA4, KAZALD1, KIR2DL1, KIR3DL2, KIR3DS1, KIT, LILRB1, LILRB2, MSN, MYBPC2, NTRK1, NTRK3, PALLD, PFAS, PTPRB, PTPRF, PTPRU, SMAD3, SNED1, SRC, SRPK2,
STAT1, STAT3, SUMO1, SUMO2, TMIGD1, TNXA, TTN, UBC, UBD, VARS1, VCAM1, VSIG4, VSTM2L, YWHAQ, YWHAZ
